Organism: Mus musculus
Source: Alliance of Genome Resources curated wild-type expression
Aspect: anatomical structure

Genes expressed here (276):
- 4933409K07Rik: (TS28, RNA in situ) PMID:16901643
- Adam10: (TS28, RNA in situ) PMID:11032903
- Adcy1: (TS28, RNA in situ) PMID:15844169; (TS28, RNA in situ) PMID:16615126
- Adcy8: (TS28, RNA in situ) PMID:15844169
- Adcy9: (TS28, RNA in situ) PMID:16615126
- Ank3 (ankyrin 3, epithelial): (TS28, immunohistochemistry) PMID:22763697
- Anxa7: (TS28, immunohistochemistry) PMID:15819996
- Apc2: (TS28, RNA in situ) PMID:15018807
- App: (TS28, RNA in situ) PMID:11032903
- Arc: (TS28, RNA in situ) PMID:25450958; (TS27, RNA in situ) PMID:25450958
- Arhgdia: (TS28, RNA in situ) PMID:16054116
- Arhgdig: (TS28, RNA in situ) PMID:16054116
- Arx: (TS28, immunohistochemistry) PMID:14992814
- Atp8a1: (TS28, RNA in situ) PMID:11015572
- Atp9b: (TS28, RNA in situ) PMID:11015572
- Atxn3: (TS28, immunohistochemistry) PMID:15233999
- Atxn7: (TS28, immunohistochemistry) PMID:12039035
- Bace1: (TS28, RNA in situ) PMID:11032903
- Bcat1 (branched chain aminotransferase 1, cytosolic): (TS27, RNA in situ) PMID:17150414; (TS28, RNA in situ) PMID:17150414
- Bcl11a: (TS28, RNA in situ) PMID:15465497; (TS28, immunohistochemistry) PMID:25972180; 1 more
- Bcl11b: (TS28, RNA in situ) PMID:15465497; (TS27, immunohistochemistry) PMID:23615909; 8 more
- Bsg: (TS28, RNA in situ) PMID:9572580
- Cables1 (CDK5 and Abl enzyme substrate 1): (TS27, immunohistochemistry) PMID:10896159; (TS28, immunohistochemistry) PMID:10896159
- Cacna1e: (TS27, RNA in situ) PMID:27321927
- Cadps: (TS28, immunohistochemistry) PMID:16506193
- Cadps2: (TS28, immunohistochemistry) PMID:16506193
- Calb1: (TS28, immunohistochemistry) PMID:28924206
- Camsap3: (TS27, immunohistochemistry) PMID:32839317
- Cask (calcium/calmodulin dependent serine protein kinase): (TS27, immunohistochemistry) PMID:27321927
- Cbln2: (TS28, RNA in situ) PMID:16930405
- Cck: (TS27, immunohistochemistry) PMID:10920050
- Ccm2: (TS28, RNA in situ) PMID:16455310
- Ccnd1: (TS28, immunohistochemistry) PMID:16627858
- Ccne1: (TS28, immunohistochemistry) PMID:20863901; (TS28, RNA in situ) PMID:20863901
- Cdh10: (TS27, RNA in situ) PMID:22102170; (TS28, RNA in situ) PMID:22102170
- Cdh11 (cadherin 11): (TS28, RNA in situ) PMID:22102170; (TS27, RNA in situ) PMID:22102170
- Cdh12: (TS27, RNA in situ) PMID:22102170; (TS28, RNA in situ) PMID:22102170; 1 more
- Cdh18: (TS27, RNA in situ) PMID:22102170; (TS28, RNA in situ) PMID:22102170; 1 more
- Cdh19: (TS28, RNA in situ) PMID:22102170; (TS27, RNA in situ) PMID:22102170
- Cdh20: (TS28, RNA in situ) PMID:22102170; (TS27, RNA in situ) PMID:22102170
- Cdh22: (TS27, RNA in situ) PMID:20723620; (TS28, RNA in situ) PMID:22102170
- Cdh24 (cadherin-like 24): (TS28, RNA in situ) PMID:22102170; (TS27, RNA in situ) PMID:22102170
- Cdh6: (TS28, RNA in situ) PMID:22102170; (TS27, RNA in situ) PMID:22102170
- Cdh7: (TS27, RNA in situ) PMID:22102170; (TS28, RNA in situ) PMID:22102170
- Cdh8: (TS28, RNA in situ) PMID:22102170
- Cdh9: (TS27, RNA in situ) PMID:22102170; (TS28, RNA in situ) PMID:22102170
- Cdk5: (TS28, immunohistochemistry) PMID:20863901
- Cdkl5: (TS28, RNA in situ) PMID:15917271
- Cep295nl: (TS28, RNA in situ) PMID:16985004
- Cilk1: (TS28, immunohistochemistry) PMID:29539279
- Cited1: (TS28, RNA in situ) PMID:17047318
- Cnr1: (TS28, RNA in situ) PMID:18973587
- Cntnap5b: (TS28, RNA in situ) PMID:18949514
- Csk (c-src tyrosine kinase): (TS27, immunohistochemistry) PMID:41173393
- Ctnnb1: (TS28, immunohistochemistry) PMID:22763697
- Ctnnd2: (TS28, RNA in situ) PMID:10753311
- Cul5 (cullin 5): (TS27, knock-in reporter) PMID:30269386; (TS28, knock-in reporter) PMID:30269386; 1 more
- Cux1: (TS28, immunohistochemistry) PMID:30077770; (TS27, immunohistochemistry) PMID:30077770; 1 more
- Cux2: (TS28, RNA in situ) PMID:15238450
- Cxxc5: (TS28, RNA in situ) PMID:27321927
- Cyp46a1: (TS28, immunohistochemistry) PMID:18241055
- Dab2ip: (TS27, knock-in reporter) PMID:25721469; (TS28, knock-in reporter) PMID:25721469
- Ddc: (TS28, immunohistochemistry) PMID:19008461
- Disc1: (TS28, immunohistochemistry) PMID:15381924
- Dixdc1: (TS28, RNA in situ) PMID:15857680
- Dkk3: (TS27, RNA in situ) PMID:15527894
- Dlg1: (TS28, RNA in situ) PMID:18618587
- Dmrt2: (TS27, RNA in situ) PMID:27321927
- Dner: (TS28, immunohistochemistry) PMID:11950833
- Efhd2: (TS28, knock-in reporter) PMID:25133820; (TS28, immunohistochemistry) PMID:25133820
- Efnb2: (TS28, RNA in situ) PMID:37149633
- Eldr: (TS28, knock-in reporter) PMID:26034286
- Elmo1: (TS28, RNA in situ) PMID:31521773
- Elmo2: (TS28, RNA in situ) PMID:31521773
- Elmo3: (TS28, RNA in situ) PMID:31521773
- Emx1 (empty spiracles homeobox 1): (TS28, immunohistochemistry) PMID:8843394; (TS27, immunohistochemistry) PMID:8843394; 1 more
- Epha4: (TS28, RNA in situ) PMID:7609620; (TS27, immunohistochemistry) PMID:14516691; 1 more
- Epha5: (TS27, knock-in reporter) PMID:19326470; (TS28, knock-in reporter) PMID:19326470
- Ephb1: (TS28, RNA in situ) PMID:7609620
- Ephb6: (TS28, RNA in situ) PMID:37149633
- Extl3: (TS28, RNA in situ) PMID:15246697
- Farp2: (TS28, RNA in situ) PMID:12935915
- Fbxo41: (TS28, knock-in reporter) PMID:26063905
- Flrt2: (TS28, RNA in situ) PMID:21673655; (TS27, RNA in situ) PMID:21673655
- Fmn2: (TS27, RNA in situ) PMID:10781961
- Foxp1 (forkhead box P1): (TS28, immunohistochemistry) PMID:12687690
- Foxp2: (TS28, RNA in situ) PMID:21104742; (TS28, RNA in situ) PMID:12687690; 6 more
- Fstl1: (TS28, RNA in situ) PMID:19595790
- Fut9 (fucosyltransferase 9): (TS28, immunohistochemistry) PMID:12626397
- Fyn: (TS27, immunohistochemistry) PMID:41173393
- Gad1: (TS28, knock-in reporter) PMID:21862448
- Gadd45a: (TS28, RNA in situ) PMID:25450958
- Gadd45b: (TS28, RNA in situ) PMID:25450958
- Gadd45g: (TS27, RNA in situ) PMID:25450958; (TS28, RNA in situ) PMID:25450958
- Galnt17: (TS28, RNA in situ) PMID:7808217
- Galnt9: (TS27, RNA in situ) PMID:25556833
- Gas7: (TS27, RNA in situ) PMID:27321927
- Gjc2: (TS28, RNA in situ) PMID:11160382
- Gpr155: (TS28, RNA in situ) PMID:20537985
- Gpr85: (TS28, RNA in situ) PMID:15018813
- Grn: (TS28, immunohistochemistry) PMID:20737593; (TS28, knock-in reporter) PMID:20737593
- Gse1: (TS27, RNA in situ) PMID:27321927
- Hapln4: (TS28, RNA in situ) PMID:14550776
- Hip1r: (TS28, RNA in situ) PMID:24712472
- Hira: (TS28, immunohistochemistry) PMID:14614146
- Hs3st1: (TS27, RNA in situ) PMID:15944372; (TS28, RNA in situ) PMID:15944372
- Hs3st2: (TS28, RNA in situ) PMID:15944372
- Hs6st3: (TS28, RNA in situ) PMID:15944372
- Htr1a: (TS27, RNA in situ) PMID:16824687
- Htr1b: (TS27, RNA in situ) PMID:16824687
- Htr1d: (TS27, RNA in situ) PMID:16824687
- Htr1f: (TS27, RNA in situ) PMID:16824687
- Id2: (TS27, RNA in situ) PMID:7619531; (TS28, RNA in situ) PMID:15229646; 2 more
- Iglon5 (IgLON family member 5): (TS28, RNA in situ) PMID:34599206
- Igsf21: (TS28, knock-in reporter) PMID:28864826
- Il1rapl2: (TS28, RNA in situ) PMID:11587848
- Inka2: (TS28, RNA in situ) PMID:26292052
- Itsn1: (TS27, RNA in situ) PMID:27321927
- Kcnh2: (TS28, RNA in situ) PMID:14643686
- Kcnh7 (potassium voltage-gated channel, subfamily H (eag-related), member 7): (TS28, RNA in situ) PMID:14643686
- Kcnip1: (TS28, RNA in situ) PMID:16112838
- Kcnip2: (TS28, RNA in situ) PMID:16112838
- Kcnip3: (TS28, RNA in situ) PMID:11161465; (TS28, RNA in situ) PMID:16112838
- Kcnip4: (TS28, RNA in situ) PMID:16112838
- Kcnk2: (TS27, RNA in situ) PMID:23236211
- Kcnk9: (TS27, RNA in situ) PMID:23236211
- Kifc2: (TS28, immunohistochemistry) PMID:9115736
- Kit: (TS28, RNA in situ) PMID:1811937
- Klf9 (Kruppel-like transcription factor 9): (TS27, RNA in situ) PMID:27321927
- Krit1: (TS28, RNA in situ) PMID:16455310
- Lingo1: (TS28, immunohistochemistry) PMID:18186492
- Lmo4: (TS28, RNA in situ) PMID:10512198
- Lpl: (TS27, RNA in situ) PMID:34163074
- Lrrk2: (TS27, RNA in situ) PMID:20403420
- Lrrtm1: (TS28, RNA in situ) PMID:12676565
- Lrrtm3: (TS28, RNA in situ) PMID:12676565
- Lrrtm4: (TS28, RNA in situ) PMID:12676565
- Lsamp (limbic system-associated membrane protein): (TS28, RNA in situ) PMID:34599206; (TS28, knock-in reporter) PMID:24633737
- Macrod2: (TS28, immunohistochemistry) PMID:30227424; (TS27, immunohistochemistry) PMID:30227424
- Maged1: (TS28, RNA in situ) PMID:12204258
- Manf: (TS28, RNA in situ) PMID:18718866; (TS28, immunohistochemistry) PMID:18718866
- Map2k4: (TS28, RNA in situ) PMID:10095085
- Mapk8ip3: (TS28, RNA in situ) PMID:11274738
- Mecp2: (TS28, RNA in situ) PMID:15917271
- Meg3: (TS28, RNA in situ) PMID:16356785; (TS27, RNA in situ) PMID:16356785
- Mid1: (TS27, RNA in situ) PMID:24194544; (TS28, RNA in situ) PMID:24194544
- Mir708: (TS27, RNA in situ) PMID:30578296
- Mirlet7d (microRNA let7d): (TS27, RNA in situ) PMID:31653921
- Mycbp2: (TS27, RNA in situ) PMID:27321927
- Myt1l: (TS28, RNA in situ) PMID:9130664
- Nalcn: (TS28, RNA in situ) PMID:17448995
- Ndst1: (TS28, RNA in situ) PMID:15944372
- Negr1: (TS28, RNA in situ) PMID:34599206
- Nek7: (TS28, RNA in situ) PMID:11744387
- Neo1: (TS28, RNA in situ) PMID:23457482
- Neto1: (TS28, RNA in situ) PMID:15464227
- Neto2: (TS28, RNA in situ) PMID:15464227
- Nfe2l3 (nuclear factor, erythroid derived 2, like 3): (TS27, RNA in situ) PMID:27321927
- Nfia (nuclear factor I/A): (TS28, immunohistochemistry) PMID:18335562; (TS27, immunohistochemistry) PMID:18335562
- Nfib: (TS28, immunohistochemistry) PMID:18335562
- Nfya: (TS27, RNA in situ) PMID:27321927
- Npas2: (TS28, RNA in situ) PMID:9012850
- Npy: (TS27, immunohistochemistry) PMID:10920050
- Npy1r: (TS28, RNA in situ) PMID:9722158
- Nr2f2: (TS28, immunohistochemistry) PMID:22791192
- Nsdhl (NAD(P) dependent steroid dehydrogenase-like): (TS28, immunohistochemistry) PMID:21129721
- Ntm (neurotrimin): (TS28, RNA in situ) PMID:34599206
- Nxf7: (TS28, RNA in situ) PMID:23675524
- Nxph4: (TS28, knock-in reporter) PMID:25071457
- Ogfrl1: (TS28, RNA in situ) PMID:21862448
- Opcml: (TS28, RNA in situ) PMID:34599206
- Otx1 (orthodenticle homeobox 1): (TS27, RNA in situ) PMID:8743751; (TS27, RNA in situ) PMID:11493521; 3 more
- Pafah1b1: (TS28, RNA in situ) PMID:22522921
- Pafah1b2: (TS28, RNA in situ) PMID:22522921
- Pafah1b3: (TS28, RNA in situ) PMID:22522921
- Pak1: (TS28, immunohistochemistry) PMID:19819308
- Pak2: (TS28, immunohistochemistry) PMID:19819308
- Pak3: (TS28, immunohistochemistry) PMID:19819308
- Pantr1: (TS28, knock-in reporter) PMID:26034286
- Pcdh1: (TS28, RNA in situ) PMID:18729229
- Pcnx1: (TS27, RNA in situ) PMID:27321927
- Pdcd10: (TS28, RNA in situ) PMID:16455310
- Pikfyve: (TS28, RNA in situ) PMID:15018809
- Pip4k2a: (TS28, RNA in situ) PMID:15018809
- Pip4k2b: (TS28, RNA in situ) PMID:15018809
- Pip4k2c: (TS28, RNA in situ) PMID:15018809
- Pip5k1b: (TS28, RNA in situ) PMID:15018809
- Pip5k1c: (TS28, RNA in situ) PMID:15018809
- Plp1: (TS28, immunohistochemistry) PMID:12966208
- Plppr1: (TS27, RNA in situ) PMID:16144631; (TS28, RNA in situ) PMID:16144631
- Pls3: (TS28, RNA in situ) PMID:21862448
- Plxna2: (TS28, RNA in situ) PMID:11241833
- Pmm1: (TS28, immunohistochemistry) PMID:16115222
- Pmm2: (TS28, immunohistochemistry) PMID:16115222
- Podxl: (TS28, RNA in situ) PMID:15661640
- Pogz: (TS28, immunohistochemistry) PMID:31430754; (TS27, immunohistochemistry) PMID:31430754
- Pou3f3: (TS27, immunohistochemistry) PMID:22892427
- Prickle1: (TS28, knock-in reporter) PMID:23420014
- Prkn: (TS28, immunohistochemistry) PMID:11675120
- Prnp: (TS27, RNA in situ) PMID:20394048; (TS28, RNA in situ) PMID:20394048
- Prss12 (serine protease 12 neurotrypsin (motopsin)): (TS28, RNA in situ) PMID:10095086
- Ptn: (TS27, RNA in situ) PMID:34163074
- Ptprd: (TS28, immunohistochemistry) PMID:27026654
- Pvalb: (TS28, immunohistochemistry) PMID:16807322; (TS28, immunohistochemistry) PMID:29184203; 2 more
- Ranbp1: (TS28, immunohistochemistry) PMID:14614146
- Rbfox1 (RNA binding protein, fox-1 homolog (C. elegans) 1): (TS27, immunohistochemistry) PMID:39532536
- Rbfox2: (TS27, immunohistochemistry) PMID:39532536
- Rbfox3: (TS27, immunohistochemistry) PMID:39532536; (TS28, immunohistochemistry) PMID:16356785; 3 more
- Rcan2: (TS28, immunohistochemistry) PMID:21862448
- Reln: (TS28, RNA in situ) PMID:9182958
- Rgma: (TS28, RNA in situ) PMID:23457482; (TS28, RNA in situ) PMID:15053976
- Rgmb: (TS28, RNA in situ) PMID:23457482
- Rnf7: (TS28, immunohistochemistry) PMID:30269386; (TS27, knock-in reporter) PMID:30269386; 1 more
- Robo1: (TS27, RNA in situ) PMID:22661412; (TS28, RNA in situ) PMID:22661412
- Ror2: (TS28, RNA in situ) PMID:27321927
- Rorb: (TS28, knock-in reporter) PMID:25071457
- Rtl1: (TS27, immunohistochemistry) PMID:33484574
- Rtn4r: (TS28, RNA in situ) PMID:14664809
- Rtn4rl1: (TS28, RNA in situ) PMID:14664809
- Rtn4rl2: (TS28, RNA in situ) PMID:14664809
- Satb2: (TS27, immunohistochemistry) PMID:22212101; (TS27, immunohistochemistry) PMID:22892427
- Scrt1: (TS28, RNA in situ) PMID:16773660
- Sema4f: (TS28, RNA in situ) PMID:21945643
- Shank3: (TS28, knock-in reporter) PMID:25852484
- Shb: (TS28, RNA in situ) PMID:27321927
- Sirt1: (TS28, immunohistochemistry) PMID:34473715
- Slc17a5: (TS28, immunohistochemistry) PMID:16023578
- Slc1a2: (TS27, RNA in situ) PMID:8601800; (TS28, RNA in situ) PMID:8601800
- Slc1a3 (solute carrier family 1 (glial high affinity glutamate transporter), member 3): (TS28, RNA in situ) PMID:8601800; (TS27, RNA in situ) PMID:8601800
- Slc6a4 (solute carrier family 6 (neurotransmitter transporter, serotonin), member 4): (TS28, immunohistochemistry) PMID:19625505
- Slc8a1: (TS28, RNA in situ) PMID:21862448
- Slit1: (TS28, RNA in situ) PMID:15229646
- Slitrk1: (TS28, RNA in situ) PMID:19924824
- Slitrk3: (TS28, RNA in situ) PMID:19924824
- Slitrk5: (TS28, RNA in situ) PMID:19924824
- Smarcd3 (SWI/SNF related BAF chromatin remodeling complex subunit D3): (TS27, RNA in situ) PMID:27321927
- Snx12: (TS28, immunohistochemistry) PMID:22109349
- Snx3: (TS28, RNA in situ) PMID:20817026
- Sorcs3: (TS27, RNA in situ) PMID:24715575
- Sox11: (TS27, immunohistochemistry) PMID:27225767
- Sox4: (TS27, RNA in situ) PMID:10925158
- Sox5: (TS28, immunohistochemistry) PMID:33462115
- Src: (TS27, immunohistochemistry) PMID:41173393
- Srgap1: (TS28, RNA in situ) PMID:19137586; (TS27, RNA in situ) PMID:19137586
- Srgap2: (TS28, RNA in situ) PMID:19137586; (TS27, RNA in situ) PMID:19137586
- Srgap3: (TS27, RNA in situ) PMID:19137586; (TS28, RNA in situ) PMID:19137586
- Sst: (TS28, immunohistochemistry) PMID:34838304; (TS28, immunohistochemistry) PMID:22791192
- Stx12: (TS28, immunohistochemistry) PMID:12172780
- Svet1: (TS27, RNA in situ) PMID:21673655
- Syt6: (TS28, RNA in situ) PMID:21104742
- Tbr1: (TS28, RNA in situ) PMID:19050759; (TS28, RNA in situ) PMID:7619531; 18 more
- Tenm1: (TS27, RNA in situ) PMID:16919471; (TS28, RNA in situ) PMID:16919471
- Tenm2: (TS27, RNA in situ) PMID:16919471; (TS28, RNA in situ) PMID:16919471
- Tenm3: (TS27, RNA in situ) PMID:16919471; (TS28, RNA in situ) PMID:16919471
- Tenm4: (TS28, RNA in situ) PMID:16919471
- Tlcd4: (TS28, knock-in reporter) PMID:42087192
- Tle4: (TS28, RNA in situ) PMID:27321927
- Tmem50b: (TS28, RNA in situ) PMID:18541381
- Tnk2: (TS28, immunohistochemistry) PMID:16052498; (TS27, RNA in situ) PMID:16750431; 2 more
- Tnmd: (TS28, RNA in situ) PMID:11357195
- Tra2b: (TS27, immunohistochemistry) PMID:23818142
- Trappc9: (TS28, RNA in situ) PMID:20004763
- Tspyl2: (TS28, immunohistochemistry) PMID:16374801
- Ttc3: (TS28, RNA in situ) PMID:10473140
- Tuba8: (TS27, RNA in situ) PMID:20466094
- Unc5a: (TS28, RNA in situ) PMID:23457482
- Unc5c: (TS28, RNA in situ) PMID:21862448
- Unc5d: (TS27, RNA in situ) PMID:21673655
- Wac: (TS28, immunohistochemistry) PMID:37402055
- Wdr45: (TS28, immunohistochemistry) PMID:34799629
- Wfs1: (TS28, RNA in situ) PMID:24694561; (TS27, RNA in situ) PMID:24694561
- Wnk2: (TS28, RNA in situ) PMID:21733846
- Wnt7b (WNT family member 7B): (TS28, RNA in situ) PMID:15226823
- Zbtb18: (TS28, RNA in situ) PMID:17447250
- Zfpm2: (TS28, immunohistochemistry) PMID:27321927; (TS27, immunohistochemistry) PMID:27321927; 1 more
- Zmynd11: (TS27, RNA in situ) PMID:27321927

Structure: cortical layer VI
Identifier: EMAPA:35260
Parent terms: part of neocortex layer
